SNX12 (Homo sapiens): relations recorded in curated interaction databases

SNX12 interacts with ABL1 (IntAct) [PMID 17474147]; AGT (IntAct) [PMID 32814053]; AHCYL1 (BioGRID) [PMID 22939629]; AKR1A1 (BioGRID) [PMID 26344197]; APRT (BioGRID) [PMID 26344197]; ARL6IP1 (IntAct/BioGRID) [PMID 25416956, 32296183]; ATG16L1 (BioGRID) [PMID 37689310]; CBX1 (BioGRID) [PMID 35271311]; CCT2 (IntAct) [PMID 32814053]; CCT8 (IntAct) [PMID 32814053]; CDC42EP4 (BioGRID) [PMID 33961781]; CDC5L (IntAct/BioGRID) [PMID 20467437]; CFTR (IntAct) [PMID 36012204]; CLNS1A (BioGRID) [PMID 22939629]; DAZAP1 (BioGRID) [PMID 26344197]; DLD (BioGRID) [PMID 26344197]; EIF4A3 (BioGRID) [PMID 33961781]; EVA1C (BioGRID) [PMID 33961781]; FAM217B (BioGRID) [PMID 33961781]; FKBP7 (IntAct/BioGRID) [PMID 32296183]; FLACC1 (BioGRID) [PMID 33961781]; FYN (IntAct) [PMID 17474147]; GNPDA2 (BioGRID) [PMID 26344197]; GRB2 (IntAct) [PMID 17474147]; HGS (BioGRID) [PMID 26344197].
SNX12 interacts with HNRNPH1 (BioGRID) [PMID 26760575]; HTT (IntAct) [PMID 32814053]; IFI30 (BioGRID) [PMID 26344197]; IFITM1 (BioGRID) [PMID 34709727]; IFITM3 (BioGRID) [PMID 34709727]; IGBP1 (BioGRID) [PMID 22939629]; KLKB1 (IntAct) [PMID 32814053]; LAMP2 (BioGRID) [PMID 34079125]; LAMP3 (BioGRID) [PMID 34079125]; LAMTOR1 (BioGRID) [PMID 34079125]; LPL (IntAct) [PMID 32814053]; MIDEAS (BioGRID) [PMID 35271311]; MTAP (BioGRID) [PMID 26344197]; NCK1 (IntAct) [PMID 17474147]; NME2 (BioGRID) [PMID 26344197]; NTNG1 (BioGRID) [PMID 33961781]; PACSIN1 (IntAct) [PMID 32814053]; PEG10 (BioGRID) [PMID 33961781]; PIN1 (BioGRID) [PMID 26344197]; PPIL3 (BioGRID) [PMID 26344197]; PPM1G (BioGRID) [PMID 22939629]; PPP4R3A (BioGRID) [PMID 26344197]; PSMC1 (BioGRID) [PMID 22939629]; PTPN23 (BioGRID) [PMID 35271311]; REEP6 (IntAct) [PMID 32296183].
SNX12 interacts with RPRM (IntAct/BioGRID) [PMID 32296183]; RTN4 (BioGRID) [PMID 22939629]; SNTB2 (BioGRID) [PMID 35271311]; SNX3 (BioGRID) [PMID 33961781]; TAGLN (BioGRID) [PMID 26344197]; TAGLN2 (BioGRID) [PMID 26344197]; TAGLN3 (BioGRID) [PMID 26344197]; TMTC4 (BioGRID) [PMID 33961781]; TRIM25 (BioGRID) [PMID 29117863]; TRIM67 (BioGRID) [PMID 36215168]; UBE2L3 (BioGRID) [PMID 26344197]; VPS35 (BioGRID) [PMID 35271311].